# UUG codon-amino acid adaptor activity

Organism: Nakaseomyces glabratus CBS 138
Source: Gene Ontology annotations
Aspect: molecular function
Evidence codes: ISM sequence model

A triplet codon-amino acid adaptor activity that recognizes a UUG codon.

Genes annotated directly (8):
- tL(CAA)6 (tRNA-Leu): enables, ISM PMID:9023104
- tL(CAA)4 (tRNA-Leu): enables, ISM PMID:9023104
- tL(CAA)2 (tRNA-Leu): enables, ISM PMID:9023104
- tL(CAA)3 (tRNA-Leu): enables, ISM PMID:9023104
- tL(CAA)1 (tRNA-Leu): enables, ISM PMID:9023104
- tL(CAA)7 (tRNA-Leu): enables, ISM PMID:9023104
- tL(CAA)8 (tRNA-Leu): enables, ISM PMID:9023104
- tL(CAA)5 (tRNA-Leu): enables, ISM PMID:9023104

Identifier: GO:0033404
Synonyms: TTG codon-amino acid adaptor activity
Parent terms: is a triplet codon-amino acid adaptor activity
